Organism: Homo sapiens
Source: GenCC gene-disease validity submissions

Genes (1):
- ACTL6B (actin like 6B): moderate (autosomal dominant, Ambry Genetics); strong (autosomal dominant, Labcorp Genetics (formerly Invitae)) PMID:23525042 PMID:28628100; limited (autosomal dominant, G2P) PMID:28867141; strong (autosomal dominant, PanelApp Australia) PMID:31031012

Disease: intellectual developmental disorder with severe speech and ambulation defects
Identifier: MONDO:0032770
